# ZNF548 (zinc finger protein 548)

Organism: Homo sapiens
Source: ChEA3 tissue library, circulatory
Content: genes co-expressed with the factor in samples of this tissue

Co-expressed genes (300):
ZNF264, ZNF224, ZNF546, ZNF844, ZNF529, ZNF667, ZDHHC17, TTC39B, ZNF780A, THAP6, PPM1A, STK3, ZNF568, BRWD1, ZNF37BP, TBC1D32, INO80D, S100PBP, SSBP2, ZBTB44, SHPRH, N4BP2L2, ZNF506, INPP5B, CCDC30,
PTBP2, GPATCH2L, MINDY2, GABPB2, KCNV1, FBXL4, ZBTB37, PTEN, ZNF383, EFCAB6, GPR155, ZNF615, ZNF37A, TRAPPC3L, NCOA2, ZNF471, ZNF780B, KANSL1L, POLK, MTO1, ZBTB25, DDHD1, SLC35A3, ZNF788P, ASPA,
DYRK2, EFHC1, EBF1, PTGR2, ZDHHC15, ZNF440, HELB, CDKL5, AGO3, FBXO3, PHC3, CCDC171, PTAR1, KRABD5, MKLN1, TBL1XR1, ALG13, ARID2, CCDC122, MBD5, ZNF441, ANKRD10, EPS15, HACE1, LHFPL5,
LNPEP, CCDC66, ZNF891, ZNF445, POU5F2, CARF, KIAA0825, PCDHA4, SRGAP3, CCDC144BP, UBN2, ZNF44, ZNF283, CLK4, FOXO3, PLEKHA5, RP11-455G16.1, ZNF439, GLB1L3, INTS6, PGBD2, SFT2D2, SMAD2, ZNF347, FER,
RNF217, PRDM5, CA5B, WHAMMP3, ZNF154, ZNF626, CLN5, MYO9A, ZNF493, RGMA, SNX13, SPATA6L, NF1, LCLAT1, SPATA6, ZFP14, TEX9, MUC20, LYST, BCLAF3, CFAP69, RPAP2, FAM151B, CTD-2554C21.2, MGAT4C,
ZNF555, PDE6A, MTRFR, MAGI2, CNTNAP2, GK5, MYSM1, VNN3P, SPEF2, ZNF611, FMR1, CYB5R4, ASB3, C12orf76, CYP46A1, EYS, TMEM67, HIPK3, ZNF233, PIAS2, RBM12B, RUFY3, POLR1HASP, EFCAB13, ZNF470,
ZNF638, ZBTB20, MCF2L2, NXNL2, ZC3H6, MTX3, GALR1, AL023806.1, TCEANC2, ACAP1, TMEM45A, RORA, ZNF736, CAPS2, ARIH1, TUBE1, RP11-453N18.1, NOPCHAP1, ALG10B, ZNF562, FBXL20, LECT2, ATAD2B, RP11-386I23.1, TEX35,
RP11-646I6.3, FGF13, CTD-2311M21.2, KLRD1, EPPIN, HLA-DQA1, ELF2, AP3B2, ZNF549, ANGEL2, WHAMMP2, ZFP82, CCDC144A, ATXN3, ZNF708, SMAD4, TFDP2, RP11-749H20.3, RP11-33B1.1, TBC1D12, TIGD1, RBMS3, RP11-1023L17.1, CCDC91, ZNF566,
SERINC5, C4BPB, ASH1L, ZSCAN30, PUS7L, CCDC125, PCCA, BLOC1S6, AP002962.1, CATSPER2, ZNF280D, TRMT9B, NAPB, CSMD3, HELZ, MDM4, ZNF480, TMEM116, KLF8, ADCY2, ATP9B, FBXO25, SLC27A5, MON2, ZNF141,
LINC02898, CLLU1, ASB4, BMS1P1, ZNF793, SERPINA10, B3GAT1, PPP1R12A, RP11-307A17.2, USP33, INTU, ACSBG1, AKR1B15, ZNF431, OLA1P3, DIP2C-AS1, RP11-504P24.3, ZNF91, KPNA5, CCDC7, FAM227A, TPH2, RGSL1, ODF2L, KCNT2,
KIAA2012, QTMAN, RAPGEF6, NOTCH2NLA, POTEC, USP15, TMC2, TPTEP1, HTN1, CTCFL, TPRXL, AC024560.3, IYD, CTD-2245F17.3, PURA, KMT2C, GADL1, ZNF621, FBXL3, CCDC169, TTC34, HLA-DPB2, ATP10B, ABAT, NHLRC3,
TDRD3, NPAP1, ARL17B, ZNF670-ZNF695, VCPIP1, ATXN7, PDXDC2P, BBIP1, PFN1P2, DPH6, ABO, ERVW-1, ZNF680, SLC71A3P, KIR3DX1, ACAP2, CYB5R5, ZC3H11D, ZNF655, ALG11, RP11-226E21.4, C4orf36, ATXN1, ZNF791, TSHZ2
